# ZNF511 (zinc finger protein 511)

Organism: Homo sapiens
Source: ChEA3, GTEx co-expression library
Content: the 300 genes whose expression follows the factor's most closely across GTEx samples

Co-expressed genes (300):
MAF1, HIGD2A, TIMM44, LSM10, ZNF784, ECSIT, MRPL11, MRPL38, RP9, PAM16, POLR2J, FXN, SMIM26, ZNF865, THAP3, MRPS24, BANF1, CDPF1, RPP25L, FAM89B, ZNF768, MTLN, TMEM143, MRPL34, ATP5F1D,
PANK4, NDUFB10, NDUFB11, ZC3HC1, TMED1, TIMM17B, FUNDC2, APBA3, MCRIP2, MRPS5, CA5BP1, DMAC2, NAA10, MALSU1, CHCHD4, ECI1, SPAG7, SIRT4, TACO1, ZNF787, COQ9, PRADC1, THAP11, EMC6, COX17,
SNRNP35, ZNF672, ASB2, GTF3A, NDUFV2, TMEM161A, NUBP1, MACROD1, TWF2, MRPL46, SLC2A4, MRPL58, TRPT1, MRPL10, JMJD6, MYO6, ALKBH5, PHYH, CLPP, CHCHD1, CHCHD10, ENDOG, MRPL2, NDUFS6, PTGES3L,
GUCD1, ANAPC16, ECH1, UQCR11, PPID, MRPS2, JPH2, ARAF, MTCP1, UBALD1, GTPBP6, MRPS7, FITM1, PLPP7, NDUFS7, HAX1, MRPL12, COQ5, SNAPIN, METTL22, LYSET, PMF1, NUDT13, MSRB2, MRPS31,
OMA1, TSR3, COX7A1, MRPL16, LENG1, EHBP1L1, NDUFB7, COQ3, BGLAP, SDR39U1, CTDNEP1, DPP9, ABCB6, OCEL1, COX6A2, TMUB1, CHCHD3, TOMM40L, GIN1, SDHB, MRPS17, TOB1-AS1, UQCC1, CLYBL, ZSCAN16-AS1,
MTFMT, DUSP3, NDUFV3, PACSIN3, SLC25A20, FAM185A, THAP4, RPP14, MRPL21, GNPAT, THOC5, ZNF32, CYC1, COQ6, ADSL, DHRS4L2, PCGF1, MED11, CMC1, CDC26, SGCA, CCS, SLC25A11, PLEKHF1, HDHD5,
RILP, COQ10A, NMNAT1, ASB10, ACADS, DUSP28, CRADD, MUS81, ZNF691, UBE2D4, TMEM11, POLDIP2, UBL4A, SIVA1, GOT2, RAD23A, FMC1, GADD45GIP1, PLCD4, ADCK1, ESRRA, NDUFS2, NDUFA7, STBD1, MRPL20,
MTO1, RAF1, MTERF3, ZNF579, POPDC1, NDUFS8, TMEM186, PRPF31, SGF29, PTCD1, SPR, TRIM52-AS1, TIMM29, LSMEM1, MLYCD, ZMAT5, GFER, RNF123, RFNG, ATPAF2, UQCC3, PSMB6, RPL3L, COX10, SRPK3,
MEMO1, GYS1, IDH2, NDUFA11, CHMP6, WDCP, AAMDC, TMLHE, CARS2, C19orf47, FASTK, ISOC2, HJV, FASTKD4, BOLA1, ILKAP, THAP1, TRIM54, NDUFB4, GYG1, NDUFA2, HSPB6, SFXN4, MRPS9, SVIL,
IDH3B, POLR3GL, PROB1, TNNC1, NDUFA6, ENO3, KGD4, USP28, CFL2, UQCRQ, SH3BGR, MIMS1, AVEN, ERCC6L2-AS1, POPDC1-AS1, DGLUCY, NUBP2, PCBD1, ALPK3, PRKACA, DNAJC19, CAV3, MB, IFRD2, CCDC69,
LINC01273, ZNF480, ATP5PF, NDUFA12, GAMT, TCAP, PGM1, MDH2, MYOM1, NHEJ1, ATP5MC2, COX14, C8orf82, ETFA, DNMT3A, PARVB, RRP8, FSD2, PDLIM3, OBSCN, DHRS4, UQCR10, RNASEH2C, SRRD, RBM38,
DCUN1D2, RTN4IP1, DET1, CTU1, EIF2B3, LRRC39, SMIM20, COQ7, SIRT5, PTPRA, PPP2R3B, MAP3K20, ADSS1, ARRDC1-AS1, AK1, CHMP7, DOCK1, MAP2K7, HIKESHI, ALKBH1, SMYD1, SNF8, SGCG, MTG2, TIMM21
